Disease: dehydrated hereditary stomatocytosis 2
Species: Homo sapiens
Database: Rat Genome Database disease ontology annotations
Description: A dehydrated hereditary stomatocytosis that has material basis in heterozygous mutation in the KCNN4 gene on chromosome 19q13.31.
Identifier: DOID:0111577
Synonyms: DHS2; KCNN4-RELATED CONDITION
Parent terms: is a autosomal dominant disease; is a dehydrated hereditary stomatocytosis
Evidence codes: IAGP association of genotype and phenotype

Genes annotated directly (1):
- KCNN4 (potassium calcium-activated channel subfamily N member 4): IAGP from OMIM; IAGP from ClinVar PMID:25741868; IAGP from ClinVar PMID:28492532
